GO Biological Process Annotations 2023
Organism: Homo sapiens
Source: Harmonizome
curated annotations of genes with biological processes

B4GALT1, LCT (lactose metabolic process; The chemical reactions and pathways involving lactose, the disaccharide galactopyranosyl-glucose. (Gene Ontology, GO_0005988))
PAX2 (regulation of metanephros size; Any process that modulates the size of a metanephric kidney. (Gene Ontology, GO_0035566))
LHX1, LRP2, POLR2D (vagina development; The reproductive developmental process whose specific outcome is the progression of the vagina over time, from its formation to the mature structure. (Gene Ontology, GO_0060068))
ADA, APRT, HPRT1, PRTFDC1 (purine nucleobase salvage; Any process that generates purine nucleobases, one of the two classes of nitrogen-containing ring compounds found in DNA and RNA, from derivatives of them without de novo synthesis. (Gene Ontology, GO_0043096))
HACL2, SDS, SDSL (isoleucine biosynthetic process; The chemical reactions and pathways resulting in the formation of isoleucine, (2R*,3R*)-2-amino-3-methylpentanoic acid. (Gene Ontology, GO_0009097))
XPR1 (cellular response to phosphate starvation; Any process that results in a change in state or activity of a cell (in terms of movement, secretion, enzyme production, gene expression, etc.) as a result of deprivation of phosphate. (Gene Ontology, GO_0016036))
MEF2C (sinoatrial valve morphogenesis; The process in which the structure of the sinoatrial valve is generated and organized. (Gene Ontology, GO_0003185))
SLC19A1 (methotrexate transport; The directed movement of methotrexate, 4-amino-10-methylformic acid, into, out of or within a cell, or between cells, by means of some agent such as a transporter or pore. Methotrexate is a folic acid analogue and a potent competitive inhibitor of dihydrofolate reductase. (Gene Ontology, GO_0051958))
CHKB, CKM, CKMT1A, CKMT2 (phosphagen biosynthetic process; The chemical reactions and pathways resulting in the formation of phosphagen, any of a group of guanidine phosphates that occur in muscle and can be used to regenerate ATP from ADP during muscular contraction. (Gene Ontology, GO_0042396))
HSCB, THOC5, VEGFA (primitive hemopoiesis; A first transient wave of blood cell production that, in vertebrates, gives rise to erythrocytes (red blood cells) and myeloid cells. (Gene Ontology, GO_0060215))
CCL21 (dendritic cell dendrite assembly; Formation of dendrites, branched cellular projections (or cytoplasmic extension) that are extended from the surface of a dendritic immune cell, and which enable the cell to sample luminal pathogens and increase the surface area for antigen presentation to T cells. (Gene Ontology, GO_0097026))
MTAP, PNP (nicotinamide riboside catabolic process; The chemical reactions and pathways resulting in the breakdown of nicotinamide riboside, the product of the formation of a glycosidic bond between ribose and nicotinamide. (Gene Ontology, GO_0006738))
CD22, ITPR1, PLEK, SLA2, SLC24A4 (negative regulation of calcium-mediated signaling; Any process that stops, prevents, or reduces the frequency, rate or extent of calcium-mediated signaling. (Gene Ontology, GO_0050849))
AGXT, AGXT2 (L-alanine catabolic process; The chemical reactions and pathways resulting in the breakdown of L-alanine, the L-enantiomer of 2-aminopropanoic acid, i.e. (2S)-2-aminopropanoic acid. (Gene Ontology, GO_0042853))
CCDC39, CCDC40, DNAAF1, NPHP3, PKD2, ZIC3 (determination of liver left/right asymmetry; Determination of the asymmetric location of the liver with respect to the left and right halves of the organism. (Gene Ontology, GO_0071910))
CD81 (macrophage fusion)
FGF12, FMR1, GBA1 (regulation of neuronal action potential; Any process that modulates the frequency, rate or extent of action potential creation, propagation or termination in a neuron. This typically occurs via modulation of the activity or expression of voltage-gated ion channels. (Gene Ontology, GO_0098908))
ATOH7, NELL1, TUBB2B, VEGFA (positive regulation of axon guidance; Any process that activates or increases the frequency, rate or extent of axon guidance. (Gene Ontology, GO_1902669))
BMP2, LHX1, SIX3, WNT2B, WNT7B (forebrain regionalization; The regionalization process resulting in the creation of areas within the forebrain that will direct the behavior of cell migration in differentiation as the forebrain develops. (Gene Ontology, GO_0021871))
APRT (adenine salvage; Any process that generates adenine, 6-aminopurine, from derivatives of it without de novo synthesis. (Gene Ontology, GO_0006168))
BDNF, NGF, SEMA4D (positive regulation of collateral sprouting; Any process that activates or increases the frequency, rate or extent of collateral sprouting. (Gene Ontology, GO_0048672))
SAMD1 (lipoprotein oxidation; The modification of a lipoprotein by oxidation of one or more amino acids or the lipid group. (Gene Ontology, GO_0042161))
CYP4A11, CYP4A22, CYP4Z1 (lauric acid metabolic process)
ABCA3 (regulation of protein homooligomerization; Any process that modulates the frequency, rate or extent of protein homooligomerization. (Gene Ontology, GO_0032462))
TH (epinephrine biosynthetic process; The chemical reactions and pathways resulting in the formation of epinephrine, a hormone produced by the medulla of the adrenal glands that increases heart activity, improves the power and prolongs the action of muscles, and increases the rate and depth of breathing. It is synthesized by the methylation of norepinephrine. (Gene Ontology, GO_0042418))
DPYD, DPYS (uracil metabolic process; The chemical reactions and pathways involving uracil, 2,4-dioxopyrimidine, one of the pyrimidine bases occurring in RNA, but not in DNA. (Gene Ontology, GO_0019860))
TDO2 (tryptophan catabolic process to acetyl-CoA; The chemical reactions and pathways resulting in the breakdown of tryptophan into other compounds, including acetyl-CoA. (Gene Ontology, GO_0019442))
SLC6A18 (renal amino acid absorption)
TGFB1 (regulation of NAD+ ADP-ribosyltransferase activity; Any process that modulates the frequency, rate or extent of NAD+ ADP-ribosyltransferase activity. (Gene Ontology, GO_1901664))
ADA, NAPRT (purine nucleotide salvage; Any process which produces a purine nucleotide from derivatives of it, without de novo synthesis. (Gene Ontology, GO_0032261))
